# FARNESYL DIPHOSPHATE

Organism: Homo sapiens
Source: Harmonizome dataset DrugBank Drug Targets
Set type: drug
Association: protein-drug associations by manual literature curation
Measurement: association by literature curation

A farnesyl phosphate that has formula C15H28O7P2. (Chemical Entities of Biological Interest Ontology, CHEBI_50277)

Genes (7):
- FDPS (farnesyl diphosphate synthase)
- RABGGTB (Rab geranylgeranyltransferase subunit beta)
- GGPS1 (geranylgeranyl diphosphate synthase 1)
- FNTA (farnesyltransferase, CAAX box, subunit alpha)
- RABGGTA (Rab geranylgeranyltransferase subunit alpha)
- KRAS (KRas proto-oncogene, GTPase)
- FNTB (farnesyltransferase, CAAX box, subunit beta)

Link: http://www.drugbank.ca/drugs/DB07780
